Organism: Homo sapiens
Source: miEAA, GO Annotations indirect mature

microRNAs (225):
hsa-miR-6837-5p, hsa-miR-575, hsa-miR-548an, hsa-miR-122-3p, hsa-miR-4524b-3p, hsa-miR-1304-3p, hsa-miR-4795-5p, hsa-miR-146a-5p, hsa-miR-4802-3p, hsa-miR-335-5p, hsa-miR-2116-3p, hsa-miR-548c-3p, hsa-miR-6744-3p, hsa-miR-1224-3p, hsa-let-7g-3p, hsa-miR-4676-5p, hsa-miR-5009-3p, hsa-miR-411-5p, hsa-miR-6747-3p, hsa-miR-16-5p, hsa-miR-3685, hsa-miR-5692a, hsa-miR-7160-5p, hsa-miR-6765-5p, hsa-miR-6811-5p,
hsa-miR-4434, hsa-miR-212-5p, hsa-miR-101-3p, hsa-miR-1252-5p, hsa-miR-2392, hsa-miR-107, hsa-miR-544b, hsa-miR-874-5p, hsa-miR-3622b-3p, hsa-miR-519e-5p, hsa-miR-6832-5p, hsa-miR-1976, hsa-miR-195-5p, hsa-miR-186-3p, hsa-miR-1227-3p, hsa-miR-1268b, hsa-miR-589-3p, hsa-miR-3714, hsa-miR-324-5p, hsa-miR-4533, hsa-miR-19b-3p, hsa-miR-203b-3p, hsa-miR-873-5p, hsa-miR-103b, hsa-let-7b-5p,
hsa-miR-6878-3p, hsa-miR-340-3p, hsa-miR-4768-3p, hsa-miR-497-5p, hsa-miR-1206, hsa-miR-7977, hsa-miR-6802-3p, hsa-miR-4516, hsa-miR-583, hsa-miR-4279, hsa-miR-6853-3p, hsa-miR-6890-3p, hsa-miR-1287-5p, hsa-miR-4695-3p, hsa-miR-106b-5p, hsa-miR-519d-3p, hsa-miR-4524a-5p, hsa-miR-548az-3p, hsa-miR-6807-5p, hsa-miR-4524b-5p, hsa-miR-218-5p, hsa-miR-891a-5p, hsa-miR-125a-3p, hsa-miR-4722-5p, hsa-let-7c-3p,
hsa-miR-4684-5p, hsa-miR-1303, hsa-miR-302b-3p, hsa-miR-302d-3p, hsa-let-7f-5p, hsa-miR-6514-3p, hsa-miR-3120-3p, hsa-miR-4681, hsa-miR-20b-5p, hsa-miR-629-3p, hsa-miR-6787-3p, hsa-miR-4662a-5p, hsa-miR-3622a-3p, hsa-miR-520e-3p, hsa-miR-136-5p, hsa-miR-17-5p, hsa-miR-150-5p, hsa-miR-3135b, hsa-miR-302c-3p, hsa-miR-4757-5p, hsa-miR-4433a-3p, hsa-miR-6128, hsa-miR-6821-3p, hsa-miR-6511b-5p, hsa-miR-193b-5p,
hsa-miR-7157-5p, hsa-miR-6813-3p, hsa-miR-6501-3p, hsa-miR-483-5p, hsa-miR-520b-3p, hsa-miR-4520-3p, hsa-miR-6847-3p, hsa-miR-103a-3p, hsa-miR-376b-3p, hsa-miR-383-3p, hsa-miR-6823-5p, hsa-miR-373-3p, hsa-miR-6511a-5p, hsa-miR-148a-5p, hsa-miR-106a-5p, hsa-miR-378a-5p, hsa-miR-6781-5p, hsa-miR-4747-5p, hsa-miR-1233-3p, hsa-miR-4680-5p, hsa-miR-3907, hsa-miR-6499-3p, hsa-miR-7113-5p, hsa-miR-548a-3p, hsa-miR-646,
hsa-miR-493-3p, hsa-miR-1277-5p, hsa-miR-3124-3p, hsa-miR-493-5p, hsa-miR-6858-3p, hsa-miR-4649-3p, hsa-miR-520c-3p, hsa-miR-515-5p, hsa-miR-526b-3p, hsa-miR-6790-3p, hsa-miR-4310, hsa-miR-766-5p, hsa-miR-1910-3p, hsa-miR-6838-5p, hsa-miR-6727-3p, hsa-miR-1-3p, hsa-miR-5196-5p, hsa-miR-6736-3p, hsa-miR-424-5p, hsa-miR-20a-5p, hsa-miR-4531, hsa-miR-372-3p, hsa-miR-4311, hsa-miR-548ar-3p, hsa-miR-214-5p,
hsa-miR-302a-5p, hsa-miR-3663-5p, hsa-miR-4284, hsa-miR-520d-3p, hsa-miR-4722-3p, hsa-miR-132-3p, hsa-miR-6821-5p, hsa-miR-764, hsa-miR-4437, hsa-miR-15a-5p, hsa-miR-302a-3p, hsa-miR-7843-3p, hsa-miR-21-5p, hsa-let-7a-2-3p, hsa-miR-548f-3p, hsa-miR-5787, hsa-miR-4505, hsa-miR-6778-3p, hsa-miR-384, hsa-miR-520a-3p, hsa-miR-5582-3p, hsa-miR-2467-5p, hsa-miR-24-3p, hsa-miR-6811-3p, hsa-miR-3934-5p,
hsa-miR-7158-3p, hsa-miR-4486, hsa-miR-4673, hsa-miR-3197, hsa-miR-503-5p, hsa-miR-1276, hsa-miR-4645-5p, hsa-miR-6125, hsa-miR-889-3p, hsa-miR-548e-3p, hsa-miR-3138, hsa-miR-513b-5p, hsa-miR-582-5p, hsa-miR-3064-3p, hsa-miR-4691-3p, hsa-miR-4716-5p, hsa-miR-6771-3p, hsa-miR-512-3p, hsa-miR-4695-5p, hsa-miR-1268a, hsa-miR-5703, hsa-miR-640, hsa-miR-219b-3p, hsa-miR-4685-5p, hsa-miR-93-5p,
hsa-miR-5693, hsa-miR-4755-3p, hsa-miR-3928-3p, hsa-miR-5587-5p, hsa-miR-212-3p, hsa-miR-1281, hsa-miR-6765-3p, hsa-miR-376a-3p, hsa-miR-6776-5p, hsa-miR-4705, hsa-miR-4635, hsa-miR-501-5p, hsa-miR-15b-5p, hsa-miR-4772-3p, hsa-miR-7106-3p, hsa-miR-2278, hsa-miR-6827-3p, hsa-miR-143-5p, hsa-miR-5584-3p, hsa-miR-7162-3p, hsa-miR-127-5p, hsa-miR-6131, hsa-miR-302e, hsa-miR-1286, hsa-miR-585-3p

microRNA set: photoreceptor disc membrane (GO:0097381)
